Organism: Homo sapiens
Source: Probes & Drugs

Targets (7):
- ALOX15 (arachidonate 15-lipoxygenase): biochemical pActivity 4.8
- AMPC: biochemical pActivity 4.25
- LEF: biochemical pActivity 5.6
- LMNA (lamin A/C): biochemical pActivity 4.55
- RORC (RAR related orphan receptor C): biochemical pActivity 4.85
- TP53 (tumor protein p53): biochemical pActivity 4.5
- TSHR (thyroid stimulating hormone receptor): biochemical pActivity 5.1

Compound: WAY-338471
